Oncostatin M
Homo sapiens, Harmonizome dataset CTD Gene-Chemical Interactions

Link: http://ctdbase.org/detail.go?type=chem&acc=D053683
Set type: chemical
Association: gene-chemical associations by manual literature curation
Measurement: association by literature curation

Genes (8):
- AKT1 (AKT serine/threonine kinase 1)
- IL1B (interleukin 1 beta)
- LDLR (low density lipoprotein receptor)
- MAPK1 (mitogen-activated protein kinase 1)
- MAPK3 (mitogen-activated protein kinase 3)
- SREBF2 (sterol regulatory element binding transcription factor 2)
- STAT1 (signal transducer and activator of transcription 1)
- STAT3 (signal transducer and activator of transcription 3)
